determination of adult lifespan (GO:0008340)
Mus musculus, miEAA, GO Annotations indirect mature

microRNAs (108):
- mmu-miR-155-5p
- mmu-miR-20a-5p
- mmu-miR-92a-3p
- mmu-miR-466h-5p
- mmu-miR-466p-3p
- mmu-miR-223-3p
- mmu-miR-205-5p
- mmu-miR-210-3p
- mmu-miR-466a-5p
- mmu-miR-542-3p
- mmu-miR-3065-5p
- mmu-miR-5104
- mmu-miR-466j
- mmu-miR-1192
- mmu-miR-3089-5p
- mmu-miR-24-3p
- mmu-miR-1b-5p
- mmu-miR-5101
- mmu-miR-129-5p
- mmu-miR-3081-3p
- mmu-miR-149-5p
- mmu-miR-466o-3p
- mmu-miR-125b-5p
- mmu-miR-3059-5p
- mmu-miR-665-3p
- mmu-miR-3470b
- mmu-miR-669b-5p
- mmu-miR-138-5p
- mmu-miR-466a-3p
- mmu-miR-3102-3p
- mmu-miR-672-3p
- mmu-miR-511-3p
- mmu-miR-1896
- mmu-miR-1843a-3p
- mmu-miR-3082-3p
- mmu-miR-329-3p
- mmu-miR-466i-3p
- mmu-miR-691
- mmu-miR-466n-5p
- mmu-miR-706
- mmu-miR-466c-3p
- mmu-miR-466e-5p
- mmu-miR-136-5p
- mmu-miR-669c-3p
- mmu-miR-292a-5p
- mmu-miR-1198-5p
- mmu-miR-466m-5p
- mmu-miR-466i-5p
- mmu-miR-1187
- mmu-miR-129-1-3p
- mmu-miR-466f-3p
- mmu-miR-3061-3p
- mmu-miR-5119
- mmu-miR-871-5p
- mmu-miR-467f
- mmu-miR-297b-3p
- mmu-miR-495-3p
- mmu-miR-466k
- mmu-miR-466p-5p
- mmu-miR-466q
- mmu-miR-29b-3p
- mmu-miR-27a-3p
- mmu-miR-17-5p
- mmu-miR-377-3p
- mmu-miR-466d-3p
- mmu-miR-3063-3p
- mmu-miR-694
- mmu-miR-1195
- mmu-miR-129-2-3p
- mmu-miR-669m-5p
- mmu-miR-324-3p
- mmu-miR-466f-5p
- mmu-miR-3100-3p
- mmu-miR-23a-3p
- mmu-miR-342-3p
- mmu-miR-466e-3p
- mmu-miR-883a-5p
- mmu-miR-26a-5p
- mmu-miR-31-5p
- mmu-miR-466d-5p
- mmu-miR-181a-5p
- mmu-miR-466b-3p
- mmu-miR-3074-5p
- mmu-miR-467g
- mmu-miR-1948-3p
- mmu-miR-669f-3p
- mmu-miR-1943-5p
- mmu-miR-804
- mmu-miR-875-3p
- mmu-miR-340-5p
- mmu-miR-5125
- mmu-miR-184-3p
- mmu-miR-452-3p
- mmu-miR-1191a
- mmu-miR-290a-5p
- mmu-miR-686
- mmu-miR-466l-5p
- mmu-miR-425-5p
- mmu-miR-466f
- mmu-miR-9-5p
- mmu-miR-362-3p
- mmu-miR-203-3p
- mmu-miR-466m-3p
- mmu-let-7b-5p
- mmu-miR-3082-5p
- mmu-miR-3968
- mmu-miR-1949
- mmu-miR-704
